# PRILOCAINE HYDROCHLORIDE

Organism: Homo sapiens
Source: DGIdb

Targets (11):
- SCN1A (sodium voltage-gated channel alpha subunit 1): blocker; ChEMBL
- SCN7A (sodium voltage-gated channel alpha subunit 7): blocker; ChEMBL
- SCN4A (sodium voltage-gated channel alpha subunit 4): blocker; ChEMBL
- SCN2A (sodium voltage-gated channel alpha subunit 2): blocker; ChEMBL
- SCN9A (sodium voltage-gated channel alpha subunit 9): blocker; ChEMBL
- SCN8A (sodium voltage-gated channel alpha subunit 8): blocker; ChEMBL
- SCN10A (sodium voltage-gated channel alpha subunit 10): blocker; ChEMBL
- SCN5A (sodium voltage-gated channel alpha subunit 5): blocker; ChEMBL
- SCN11A (sodium voltage-gated channel alpha subunit 11): blocker; ChEMBL
- SCN3A (sodium voltage-gated channel alpha subunit 3): blocker; ChEMBL
- ADRB2 (adrenoceptor beta 2): DTC
